Organism: Homo sapiens
Source: DISEASES (Jensen lab), knowledge channel; confidence from 1 to 5

Genes annotated directly (3):
- KRT14 (keratin 14): confidence 5, MedlinePlus
- KRT5 (keratin 5): confidence 5, MedlinePlus
- PLEC (plectin): confidence 5, MedlinePlus

Term: epidermolysis bullosa simplex
An epidermolysis bullosa that is characterized by recurrent blistering at the level of the epidermis secondary to minor trauma, which can cause limited wounds, dehydration, electrolyte abnormalities, severe infection, among other issues, and has material basis in mutation in the KRT5, KRT14, or PLEC genes, which encode keratin and plectin proteins that provide resilience in skin.
Identifier: DOID:4644
Synonyms: Epidermolysis Bullosa Simplex, Cockayne Touraine Type
Parent terms: is a epidermolysis bullosa
